Organism: Homo sapiens
Source: miEAA, NPInter mature

microRNAs (3):
hsa-miR-376a-3p, hsa-miR-376b-3p, hsa-miR-532-3p

microRNA set: RP11-401P9.6
